hsa-miR-643
Homo sapiens, Harmonizome dataset TargetScan Predicted Nonconserved microRNA Targets

microRNA 643. microRNAs (miRNAs) are short (20-24 nt) non-coding RNAs that are involved in post-transcriptional regulation of gene expression in multicellular organisms by affecting both the stability and translation of mRNAs. miRNAs are transcribed by RNA polymerase II as part of capped and polyadenylated primary transcripts (pri-miRNAs) that can be either protein-coding or non-coding. The primary transcript is cleaved by the Drosha ribonuclease III enzyme to produce an approximately 70-nt stem-loop precursor miRNA (pre-miRNA), which is further cleaved by the cytoplasmic Dicer ribonuclease to generate the mature miRNA and antisense miRNA star (miRNA*) products. The mature miRNA is incorporated into a RNA-induced silencing complex (RISC), which recognizes target mRNAs through imperfect base pairing with the miRNA and most commonly results in translational inhibition or destabilization of the target mRNA. The RefSeq represents the predicted microRNA stem-loop. [provided by RefSeq, Sep 2009] (NCBI Entrez Gene Database, 693228)

Link: http://www.targetscan.org/cgi-bin/targetscan/vert_70/targetscan.cgi?mirg=hsa-miR-643
Set type: microRNA
Association: target gene-microRNA associations predicted using nonconserved miRNA seed sequences
Measurement: association by computational motif search

Genes (273):
CABCOCO1, F5, CDKL3, STYX, PCDHB9, TFG, FANCL, TRIM61, DNAJC28, MGME1, SLC26A11, MSRB3, FAM3A, RAB33A, PCLO, HERC6, GRID1, CD2AP, ZFYVE16, ZNF471, KLHL42, NOAZFP, SLC26A4, ILDR1, NKAPL,
PLXDC2, DTL, TMEM50B, RB1, ATMIN, ABI1, ZNF569, ABCD4, NALCN, KCNJ15, PHACTR3, TSEN15, CLK2, LATS1, BMP8B, TP53TG3B, CGAS, COX10, MAP2K6, RORB, TERF1, TP53TG3, CNGB3, KCTD6, RAB27B,
PCBD2, G6PC2, DMRT2, ZNF92, SLC51A, PAFAH1B2, ANKS1B, TRMT9B, USP3, AHCYL2, DTD2, ZNF791, PNN, NRG3, WNT5A, CLDN11, SEC24B, CXCL8, HMG20A, MYH11, ANKRD42, SCOC, MS4A1, TMEM131, FILIP1L,
ABCC4, KCNAB3, KIAA1328, MTRFR, CUL3, STIL, MOG, HECW2, CLCA4, MCPH1, ACKR4, B3GNT2, PDE4C, CTSO, ODR4, TAF4B, ZEB1, ORC5, USP9Y, ORC2, ZNF492, CEP135, PRKD3, TPRG1, TDRD6,
GDF6, ID2, PPP1R17, UGT2B4, IRX5, TGFBRAP1, UBE2A, SLC16A6, CNTNAP3, SNHG32, SYDE2, TXNDC9, FPR2, NUDT15, HOMEZ, AP4E1, ITCH, RUFY2, BHMT, SREK1, KIAA1958, MSTN, HLTF, FKBP15, EREG,
CFAP44, TIPARP, RAB18, GABRA1, TPD52L3, GATA6, MRPL32, STRIP2, UBQLN2, RIPK2, B3GALNT1, PCMTD1, CPA5, BAG2, SIX4, WDR33, NEK4, ING1, CFAP97D1, AFDN, BTG3, SCN3A, RRP7A, KIF20B, CYB5D1,
CRTAP, ZNF117, NOB1, KCND2, DPYD, TFPI2, APOOL, TRAK2, BCAR3, CARF, MDC1, PRR23B, INTS13, ASPN, NETO1, SRI, RGS21, LYRM7, NAPEPLD, SEMA3E, TYRP1, KAT6B, DZIP3, CEP57, CHDH,
ANKRD49, IL17A, ACSS3, CRYGA, HOATZ, ZBTB35, SPAG9, LRP12, PABIR3, ABHD5, KALRN, RBBP7, PIP4P2, EBP, HRH4, GLI3, NR2F2, LYPD6, LARP6, AZIN1, LBR, CFAP91, KLHDC7A, PLP1, DCN,
KIT, VSX2, IGSF11, FGF12, FAM13C, RAP2C, CSAD, ZNF684, KCTD14, CHAMP1, CADM2, ANKRD33, CEP83, FAXDC2, TTC13, CRISP1, TDG, NIN, DPH5, RUNX2, C1QTNF2, MAPK9, FZD2, CLCN3, CRISP3,
FNIP1, COMMD10, LCORL, BAAT, VCF2, CHSY1, NOX4, ZDBF2, IL33, TMX1, KRTAP4-2, PRRX1, PGGT1B, ADH7, FAM161B, CNRIP1, CASZ1, RNF144B, DEK, ZNF415, JRK, SLC13A1, MACC1, PDZD2, CHSY3,
DOCK9, SPMIP4, IQGAP1, PPP4R3B, NAT1, LPAR5, LOC401052, HNRNPR, DCLK3, TSLIG3A, STRAP, RBM39, YME1L1, SYNRG, RAB30, RORA, ADAM9, DKK1, ATCAY, RASGRP1, OSTM1, NANOG, TOX4
